platelet alpha granule membrane
Homo sapiens, Harmonizome dataset GO Cellular Component Annotations 2025

The lipid bilayer surrounding the platelet alpha granule. (Gene Ontology, GO_0031092)

Link: http://amigo.geneontology.org/amigo/term/GO:0031092
Set type: cellular component
Association: gene-cellular component associations from curated gene annotations
Measurement: association by literature curation

Genes (17):
SELENOP, CD9, PHACTR2, PECAM1, CD36, CD109, ITGA2B, SYTL4, APLP2, SPARC, LHFPL2, CYB5R1, LY6G6F, ITGB3, TMX3, SNCA, PCDH7
